Disease: Tongue Carcinoma
Species: Homo sapiens
Database: DisGeNET, all sources
UMLS: C0558353
Class: Neoplastic Process

Score 0.1 to 0.3 (1):
- TP53 (tumor protein p53)

Score below 0.1, mostly text-mined (156):
FAM168A, NOTCH1, MALAT1, EGFR, MIR21, JAG1, CDKN2A, CTNNB1, PIK3CA, VEGFA, H3P10, AKT1, CCND1, BCL2, CA9, JAG2, KRT19, MMP8, ZEB1, MAU2, PDCD4, FBLIM1, GOPC, DNAJB7, ACTN4,
ANGPT2, XIAP, FAS, FASLG, AQP3, BAG1, BCYRN1, BMI1, BRCA1, BSG, CASP3, CASP8, CAV1, RUNX3, CHEK1, CCR4, CCR6, CRP, DAG1, TIMM8A, EGF, CTTN, ENDOG, ERBB2, ERBB3,
EZH2, FOXO1, FLT1, FN1, FPR2, FRA2C, FUT1, FZD2, HIF1A, HMGB1, TNC, IGFBP7, RBPJ, CXCL8, ILK, LGALS3, MCL1, MET, MMP1, MMP9, MMP13, MYBPH, MYCN, NOTCH3, PRDX1,
PRKN, PDGFB, PFDN5, PIK3CB, PIK3CD, PIK3CG, PLAUR, PRRX1, PRL, PROS1, PRSS2, PTEN, RAB1A, TRIM27, RPE65, S100A9, TSPAN31, SOX2, STAT3, SUOX, TGFB1, TNF, TNNC1, TPO, TRPM2,
UVRAG, VHL, VIM, WEE1, MFAP5, TP63, FADD, TNFRSF10D, TNFRSF10B, NRP2, IER3, MBD2, ABCG2, KIF20B, PDPN, KHDRBS1, HPSE, BLCAP, CKAP4, KCNQ1OT1, WIF1, RNF139, KDM1A, SIRT3, SLC44A1,
SMUG1, CADM1, MYCBP, CD274, FIS1, ANGPTL4, RIPK4, NANS, FRMD4A, SLC44A2, MTA3, GOLPH3, CENPH, MUL1, RNF135, MTDH, IL17F, IL31RA, CBLL2, MED19, MIR140, MIR155, MIR183, MIR211, LNCR1,
TRIM72, MIR375, MIR491, MIR493, UCA1, NKILA
